D-lysine 5,6-aminomutase activity
Mus musculus, Gene Ontology annotations

Catalysis of the reaction: D-lysine = (2R,5S)-2,5-diaminohexanoate and (3S)-3,6-diaminohexanoate = (3S,5S)-3,5-diaminohexanoate.

Identifier: GO:0047826
Parent terms: is a intramolecular aminotransferase activity
Aspect: molecular function
Evidence codes: IBA biological aspect of ancestor; IEA electronic annotation; ISO sequence orthology; ISS sequence or structural similarity

Genes annotated directly (1):
- Tmem86b (transmembrane protein 86B): enables, ISS; IBA; IEA; ISO
